microRNA set: male sex differentiation (GO:0046661)
Species: Mus musculus
Database: miEAA, GO Annotations indirect mature

microRNAs (30):
- mmu-miR-222-3p
- mmu-miR-1928
- mmu-miR-466k
- mmu-miR-297c-5p
- mmu-miR-1187
- mmu-miR-759
- mmu-miR-3082-5p
- mmu-miR-221-3p
- mmu-miR-30e-5p
- mmu-miR-540-3p
- mmu-miR-503-5p
- mmu-miR-665-3p
- mmu-miR-30c-5p
- mmu-miR-466a-5p
- mmu-miR-466i-3p
- mmu-miR-466l-5p
- mmu-miR-466i-5p
- mmu-miR-362-3p
- mmu-miR-694
- mmu-miR-543-3p
- mmu-miR-30b-5p
- mmu-miR-30a-5p
- mmu-miR-297a-5p
- mmu-miR-466d-5p
- mmu-miR-466e-5p
- mmu-miR-466p-5p
- mmu-miR-297b-5p
- mmu-miR-329-3p
- mmu-miR-384-5p
- mmu-miR-30d-5p
